Gene set: pam
Organism: Homo sapiens
Source: Harmonizome dataset GeneRIF Biological Term Annotations
Set type: biological term
Association: gene-biological term associations from literature-supported statements describing functions of genes
Measurement: association by literature curation
peptidylglycine alpha-amidating monooxygenase. This gene encodes a multifunctional protein. It has two enzymatically active domains with catalytic activities - peptidylglycine alpha-hydroxylating monooxygenase (PHM) and peptidyl-alpha-hydroxyglycine alpha-amidating lyase (PAL). These catalytic domains work sequentially to catalyze neuroendocrine peptides to active alpha-amidated products. Multiple alternatively spliced transcript variants encoding different isoforms have been described for this gene but some of their full length sequences are not yet known. [provided by RefSeq, Jul 2008] (NCBI Entrez Gene Database, 5066)

Genes (10):
- HUWE1 (HECT, UBA and WWE domain containing E3 ubiquitin protein ligase 1)
- MYCBP2 (MYC binding protein 2)
- NR1D1 (nuclear receptor subfamily 1 group D member 1)
- PAM (peptidylglycine alpha-amidating monooxygenase)
- PLG (plasminogen)
- SCN4A (sodium voltage-gated channel alpha subunit 4)
- SLC34A2 (solute carrier family 34 member 2)
- SSB (small RNA binding exonuclease protection factor La)
- TSC1 (TSC complex subunit 1)
- TSC2 (TSC complex subunit 2)
